generation of neurons (GO:0048699)
Homo sapiens, miEAA, GO Annotations indirect mature

microRNAs (469):
hsa-miR-449c-5p hsa-miR-5009-3p hsa-miR-4460 hsa-miR-548v hsa-miR-6781-3p hsa-miR-122b-5p hsa-miR-3941 hsa-miR-4310 hsa-miR-6787-3p hsa-miR-548ae-3p hsa-miR-548as-5p hsa-miR-204-5p hsa-miR-422a hsa-miR-1252-3p hsa-miR-324-3p hsa-miR-621 hsa-miR-124-3p hsa-miR-519d-3p hsa-miR-891a-3p hsa-miR-607 hsa-miR-500b-3p hsa-miR-8064 hsa-miR-29b-3p hsa-miR-6809-3p hsa-miR-548au-5p
hsa-miR-4482-3p hsa-miR-1303 hsa-miR-4753-5p hsa-miR-342-3p hsa-miR-5583-5p hsa-miR-4279 hsa-miR-301b-5p hsa-miR-30a-5p hsa-miR-624-5p hsa-miR-6741-5p hsa-miR-4653-3p hsa-miR-449b-5p hsa-miR-221-3p hsa-miR-4680-3p hsa-miR-185-5p hsa-miR-373-5p hsa-miR-548ab hsa-miR-7853-5p hsa-miR-372-5p hsa-miR-23b-5p hsa-miR-183-3p hsa-miR-548t-3p hsa-miR-378a-3p hsa-miR-181b-5p hsa-miR-7152-5p
hsa-miR-885-5p hsa-miR-4794 hsa-miR-520b-3p hsa-miR-548aq-5p hsa-miR-2054 hsa-miR-183-5p hsa-miR-373-3p hsa-miR-548ac hsa-miR-661 hsa-miR-4769-3p hsa-miR-7703 hsa-miR-500b-5p hsa-miR-3671 hsa-miR-4426 hsa-miR-3646 hsa-miR-6504-5p hsa-miR-4643 hsa-miR-6782-3p hsa-miR-629-5p hsa-miR-378f hsa-miR-4714-5p hsa-miR-362-3p hsa-miR-6790-3p hsa-miR-130b-3p hsa-miR-6894-5p
hsa-miR-6868-5p hsa-miR-199a-5p hsa-miR-4534 hsa-miR-302f hsa-miR-548ar-3p hsa-miR-619-3p hsa-miR-3911 hsa-miR-4796-3p hsa-miR-582-5p hsa-miR-34b-3p hsa-miR-548aq-3p hsa-miR-548aj-3p hsa-miR-191-5p hsa-miR-214-3p hsa-miR-5586-3p hsa-miR-203a-5p hsa-miR-4722-3p hsa-miR-548f-3p hsa-miR-548c-5p hsa-miR-92a-3p hsa-miR-26b-5p hsa-miR-30e-5p hsa-miR-181d-5p hsa-miR-4647 hsa-miR-193a-3p
hsa-miR-365a-3p hsa-miR-302c-3p hsa-miR-5739 hsa-miR-3928-3p hsa-miR-6715b-3p hsa-miR-551b-5p hsa-miR-548ay-5p hsa-miR-3942-3p hsa-miR-105-5p hsa-miR-670-5p hsa-miR-4491 hsa-miR-3156-3p hsa-miR-3940-5p hsa-miR-193b-3p hsa-miR-548n hsa-miR-497-5p hsa-miR-19b-3p hsa-miR-19a-3p hsa-miR-7110-3p hsa-miR-153-3p hsa-miR-605-5p hsa-miR-3690 hsa-miR-520c-3p hsa-miR-519a-3p hsa-miR-452-5p
hsa-miR-3915 hsa-miR-107 hsa-miR-3152-5p hsa-miR-378i hsa-miR-548az-5p hsa-miR-520d-3p hsa-miR-6854-3p hsa-miR-7157-5p hsa-miR-548ar-5p hsa-miR-302d-3p hsa-miR-513a-3p hsa-miR-320a-3p hsa-miR-3921 hsa-miR-1298-5p hsa-miR-514b-3p hsa-miR-3157-3p hsa-miR-378d hsa-miR-6739-3p hsa-miR-892b hsa-miR-7159-3p hsa-miR-3926 hsa-miR-378c hsa-miR-4772-3p hsa-miR-20b-5p hsa-miR-4724-5p
hsa-miR-7-5p hsa-miR-548y hsa-miR-218-5p hsa-miR-6801-5p hsa-miR-1266-3p hsa-miR-449a hsa-miR-6503-5p hsa-miR-5009-5p hsa-miR-511-5p hsa-miR-548k hsa-miR-20a-5p hsa-miR-548h-5p hsa-miR-615-3p hsa-miR-106b-5p hsa-miR-192-3p hsa-miR-6860 hsa-miR-20a-3p hsa-miR-6761-5p hsa-miR-548ah-3p hsa-miR-767-5p hsa-miR-6869-5p hsa-miR-6831-3p hsa-miR-101-3p hsa-miR-548b-5p hsa-miR-137-3p
hsa-miR-4673 hsa-miR-424-5p hsa-miR-548am-3p hsa-miR-548d-5p hsa-miR-4793-3p hsa-miR-33b-5p hsa-miR-5195-3p hsa-miR-548o-5p hsa-miR-631 hsa-miR-3688-5p hsa-miR-1180-3p hsa-miR-1285-3p hsa-miR-6074 hsa-miR-548j-3p hsa-miR-23a-5p hsa-miR-548ap-3p hsa-miR-4662b hsa-miR-4766-5p hsa-miR-5682 hsa-miR-548z hsa-miR-372-3p hsa-miR-141-3p hsa-miR-29a-3p hsa-miR-15a-5p hsa-miR-374b-5p
hsa-miR-3138 hsa-miR-432-3p hsa-miR-1236-3p hsa-miR-7855-5p hsa-miR-302b-3p hsa-miR-302c-5p hsa-miR-486-5p hsa-miR-3140-3p hsa-miR-34a-3p hsa-miR-7154-3p hsa-let-7b-5p hsa-miR-5091 hsa-miR-6740-3p hsa-miR-6826-3p hsa-miR-519c-3p hsa-miR-129-5p hsa-miR-548j-5p hsa-miR-146a-3p hsa-miR-93-3p hsa-miR-197-3p hsa-miR-1-5p hsa-miR-548ae-5p hsa-miR-16-5p hsa-miR-3677-5p hsa-miR-3606-3p
hsa-miR-4753-3p hsa-miR-147a hsa-miR-6817-5p hsa-miR-3064-5p hsa-miR-3129-3p hsa-miR-6720-5p hsa-miR-4755-5p hsa-miR-4639-5p hsa-miR-3617-5p hsa-miR-335-5p hsa-miR-3606-5p hsa-miR-548q hsa-miR-384 hsa-miR-6132 hsa-miR-921 hsa-miR-580-5p hsa-miR-4645-5p hsa-miR-378e hsa-miR-3667-3p hsa-miR-8082 hsa-miR-548am-5p hsa-miR-153-5p hsa-miR-491-3p hsa-miR-3685 hsa-miR-548aa
hsa-miR-6734-3p hsa-miR-520a-3p hsa-miR-378b hsa-miR-4677-5p hsa-miR-506-3p hsa-miR-548ak hsa-miR-34b-5p hsa-miR-6727-3p hsa-miR-4727-3p hsa-miR-6849-3p hsa-miR-4641 hsa-miR-1915-5p hsa-miR-616-5p hsa-miR-362-5p hsa-miR-3681-5p hsa-miR-8485 hsa-miR-3187-5p hsa-miR-6849-5p hsa-miR-6515-3p hsa-miR-219a-2-3p hsa-miR-8054 hsa-miR-17-5p hsa-miR-3912-5p hsa-miR-145-5p hsa-miR-410-3p
hsa-miR-93-5p hsa-miR-34a-5p hsa-miR-646 hsa-miR-548a-3p hsa-miR-378h hsa-miR-548bb-5p hsa-miR-195-5p hsa-miR-3130-5p hsa-miR-6836-5p hsa-miR-548a-5p hsa-miR-938 hsa-miR-766-3p hsa-miR-6514-5p hsa-miR-371a-5p hsa-miR-504-5p hsa-miR-520g-3p hsa-miR-125a-5p hsa-miR-205-5p hsa-miR-765 hsa-miR-6728-3p hsa-miR-3613-3p hsa-miR-155-5p hsa-miR-21-5p hsa-miR-518a-5p hsa-miR-155-3p
hsa-miR-6757-3p hsa-miR-4499 hsa-miR-4482-5p hsa-miR-2276-3p hsa-miR-149-5p hsa-miR-5683 hsa-miR-548bb-3p hsa-miR-154-5p hsa-miR-498-5p hsa-miR-3661 hsa-miR-1227-3p hsa-miR-527 hsa-miR-7106-3p hsa-miR-203a-3p hsa-miR-8058 hsa-miR-502-3p hsa-miR-340-5p hsa-miR-302d-5p hsa-miR-520h hsa-miR-140-3p hsa-miR-4657 hsa-miR-365b-3p hsa-miR-603 hsa-miR-302a-3p hsa-miR-942-5p
hsa-miR-491-5p hsa-miR-4717-5p hsa-miR-2117 hsa-miR-8063 hsa-miR-922 hsa-miR-5197-5p hsa-miR-301a-5p hsa-miR-188-3p hsa-miR-216b-5p hsa-miR-513c-3p hsa-miR-5587-5p hsa-miR-22-3p hsa-miR-501-5p hsa-miR-4793-5p hsa-miR-4761-5p hsa-miR-6821-3p hsa-miR-33a-5p hsa-miR-7847-3p hsa-miR-4312 hsa-miR-766-5p hsa-miR-375-3p hsa-miR-548x-3p hsa-miR-510-3p hsa-miR-6871-3p hsa-miR-664a-5p
hsa-miR-6873-3p hsa-miR-222-3p hsa-miR-4256 hsa-miR-670-3p hsa-miR-142-5p hsa-miR-92b-3p hsa-let-7a-5p hsa-miR-501-3p hsa-miR-3613-5p hsa-miR-345-3p hsa-miR-4326 hsa-miR-4732-3p hsa-miR-641 hsa-miR-144-3p hsa-miR-3922-5p hsa-miR-4527 hsa-miR-5189-5p hsa-miR-6835-3p hsa-miR-512-5p hsa-miR-4695-3p hsa-miR-30d-5p hsa-miR-6740-5p hsa-miR-29c-3p hsa-miR-4423-5p hsa-miR-548ad-5p
hsa-miR-4252 hsa-miR-6504-3p hsa-miR-200a-3p hsa-miR-181c-5p hsa-miR-541-5p hsa-miR-4693-3p hsa-miR-548t-5p hsa-miR-3679-3p hsa-miR-623 hsa-miR-548ap-5p hsa-miR-34c-5p hsa-miR-148b-3p hsa-miR-494-3p hsa-miR-30c-5p hsa-miR-3663-3p hsa-miR-508-5p hsa-miR-874-3p hsa-miR-7849-3p hsa-miR-519b-3p hsa-miR-559 hsa-miR-6817-3p hsa-miR-520e-3p hsa-miR-215-5p hsa-miR-548c-3p hsa-miR-187-5p
hsa-miR-514a-3p hsa-miR-548s hsa-miR-6886-3p hsa-miR-548az-3p hsa-miR-939-3p hsa-miR-496 hsa-miR-3619-5p hsa-miR-4668-3p hsa-miR-7156-5p hsa-miR-6832-3p hsa-miR-644a hsa-miR-374a-5p hsa-miR-4480 hsa-miR-877-3p hsa-miR-548d-3p hsa-miR-302b-5p hsa-miR-192-5p hsa-miR-211-5p hsa-miR-888-5p hsa-miR-3159 hsa-miR-3151-3p hsa-miR-6836-3p hsa-miR-103a-3p hsa-miR-4670-3p hsa-miR-302e
hsa-miR-6512-3p hsa-miR-1179 hsa-miR-129-2-3p hsa-miR-4446-5p hsa-miR-4750-3p hsa-miR-15b-5p hsa-miR-181a-5p hsa-miR-4319 hsa-miR-196a-3p hsa-miR-26a-5p hsa-miR-1972 hsa-miR-125b-5p hsa-miR-532-3p hsa-miR-548av-5p hsa-miR-371b-5p hsa-miR-4301 hsa-miR-548h-3p hsa-miR-4507 hsa-miR-2682-3p hsa-miR-656-5p hsa-miR-885-3p hsa-miR-6839-3p hsa-miR-4291 hsa-miR-561-5p hsa-miR-6838-5p
hsa-miR-4273 hsa-miR-2682-5p hsa-miR-548e-3p hsa-miR-6771-3p hsa-miR-198 hsa-miR-5006-3p hsa-miR-30b-5p hsa-miR-329-3p hsa-miR-30a-3p hsa-miR-548i hsa-miR-1279 hsa-miR-6716-3p hsa-miR-148a-3p hsa-miR-214-5p hsa-miR-761 hsa-miR-195-3p hsa-miR-612 hsa-miR-548w hsa-miR-4653-5p
